SH-SY5Y cell
Homo sapiens, Enrichr library Tissue Protein Expression from ProteomicsDB

Set type: proteins with high abundance in a cell line or tissue by mass spectrometry
Resource: https://www.proteomicsdb.org/

Genes (301):
RPH3A, ZNF14, KCNAB1, HOXC5, FAM168A, H3-5, DYNC2I2, PCGF2, RASA4B, PRECSIT, CINP, TTLL13, CXCL6, FGF22, ING4, PLA1A, ZCRB1, PRAME, ZNF181, CCNO, CHRNG, KPNA5, TSPYL3, AGGF1, HYAL4,
SIX2, ARMCX1, RTL1, PHOX2B, ISL1, PARD6G, RBFOX1, RNF115, HAND2, LRRC17, SIX1, CLDN16, ACTL6B, ZNF385A, FBXW11, ZEB2, DCLK2, NRXN1, BAHD1, RTL5, CECR2, ACTR3B, PNCK, C11orf16, RBMS3,
HERC5, WDR83, JPH4, CCNB3, ZNF343, SPECC1L, HNRNPA1L2, HOXC11, FBXO45, TPGS1, SHANK1, ADAMTS4, WDR72, PLEKHJ1, N4BP3, SKOR1, DENND2A, ZFP36L2, RAD54L2, ELAVL4, NET1, RGS8, OR51E1, UBXN2B, CENPI,
AHSA2P, ZBTB41, SSX5, LINC03041, APOL6, TMEM62, BLZF1, PHOX2A, U2AF1L4, FAM133B, IL36A, TFPI2, AMOTL1, PCGF1, OVGP1, SETD6, CEP78, SYT5, ZCCHC10, C1orf52, CFAP70, GJC1, ARHGAP40, EGLN3, PRSS12,
DACT3, IHH, ARHGAP42, CCNA1, TWIST1, MEIS2, MS4A14, KBTBD6, RWDD2B, MARCHF2, CXXC5, POLR3GL, DDX12P, TRIM46, IL5, OR2Z1, CUEDC1, CDK5R2, LMO2, AK7, KCNJ11, FBXL4, ZNF791, HMX1, SNAPC1,
EME1, LINC00336, PLA2G2E, GPRASP3, ASB14, PRRX1, NEUROG2, OVCH2, PDGFA, MAGEF1, PCBP4, LRRC56, TBC1D21, PGAP3, IFT70A, HTR2C, ANKRD34A, NRIP1, FAM204A, SAMD14, ZYG11A, TCHP, CFAP20DC, LZTS2, PNLIPRP1,
PCDHGC3, MEX3C, IQCH, LRCH2, RAD21L1, NLRP5, RNPEPL1, TRIM7, RBM44, RYBP, IL20RA, USP18, GJA3, FBXO46, ZNF438, IL1RAPL1, ZNF331, RD3, FAM167A, ANKS3, PITX3, WHR1, ZBTB26, TAF1B, TMTC2,
SLC67A2, TRIM41, PPP1R26, FAM168B, CFAP65, SAXO6, PLK2, GPC3, GPBP1, HTR1D, AP4M1, ZNF423, PDE4B, FBXL16, DYNC2I1, GEM, ZIM3, TECPR2, ADCY10, SNED1, TCIM, HS3ST6, SLC35F1, GRM6, SLC6A15,
PDZRN3, SS18L1, ACSM4, ARX, ANKDD1B, ELL3, CDK11A, PDE7B, SH3RF2, RD3L, RAD51AP1, REM1, GPC2, ARL10, SRSF12, C2orf68, HDX, TBX2, MINAR1, ING5, WWC1, CDHR3, PTCH1, CHD9, SHD,
PLEKHB2, IRF2, PCBP3, KIF3C, IFT52, FBXL22, SOX4, PER1, MS4A18, SSX2IP, SEMA3G, CPSF4L, TAF5L, ADAMTS2, REC8, HSPB9, CRLF1, CPEB4, IL15, CACNB2, ZNF528, KLHL38, WBP1, PAQR4, VIP,
DDX60L, USP41P, ATXN7L2, OR5AC2, CCR9, E4F1, GRK5, AGBL5, GTSE1, CLDN9, TUSC1, IDI2-AS1, GRIK3, OTOP3, TTC29, CRH, CDKL1, CBX2, PNMA8B, CARNS1, TRIM44, FNDC10, PUS3, POU3F1, MFHAS1,
INO80E, OR2I1, KBTBD7, TCEAL7, GTF2IRD1, ZMYND12, CCDC106, ORMDL1, DYNLT5, ZFP2, KLHL8, TTC9B, DYDC1, AP3M2, GATA4, HOXC6, C1QTNF6, METRN, TPST1, ZNF607, TRIM61, GTSF1, TATDN2, CNGA4, TRIM27,
DYNLT2B
